TRERF1 (transcriptional regulating factor 1)
Homo sapiens, ChEA3, Enrichr query co-occurrence library

Content: the 300 genes that most often appear with the factor in gene lists submitted for enrichment analysis

Co-occurring genes (298):
NCOA3, AURKB, LRIG1, PXDN, BHLHE40, DPYSL2, HOOK2, HHAT, EGR1, NAV2, PKN1, AHNAK, SORL1, TNS3, ARID5B, CELSR1, ZFHX3, SMAD3, PTP4A3, ATP2B4, NFIA, PLPPR3, SGK1, NCOR2, HOOK1,
FANCA, CHD6, FOXP1, IGF1R, ANK1, GSE1, SMIM29, DDIT4, NAV1, DDR2, CDK6, RUNX2, FOS, CD44, ZMIZ1, JARID2, AUTS2, NEDD4L, CDKN1A, DUSP6, TIAM1, PRKCE, PDPK1, RUNX1, ATXN1,
CELF2, NIBAN1, CCND1, POLR1G, DLEC1, CHEK2, PBX1, SERPINB8, ZMYND8, MRTFA, CTDSP2, BCL11A, TCF7L2, ETS1, THBS1, DUSP5, FGFR1, DST, NRP1, FOSL2, MKI67, CITED2, IRS2, ID2, EPAS1,
HIVEP2, SATB1, ARHGAP26, SVIL, MYC, SULF2, PMEPA1, PRKCSH, ABLIM1, SYNE1, ITM2C, ARL4C, NELL2, VCAN, CCND2, RORA, VEGFA, ANK3, FLNB, CACNA1A, BTG2, XYLT1, FYN, ZFP36L2, ZFP36L1,
TRPS1, KIAA1217, TGFBR3, RAP1GAP2, NFATC2, SH3PXD2A, PLEC, MAML3, AFF3, TGFBR2, PRKCA, FRY, HDAC9, TRIB1, FRMD4A, HIPK2, ADAM19, BCL6, MEF2C, EFNA5, TXNIP, MLF2, FKBP5, KLF12, CAMK1D,
TRIB2, NDRG1, ARID1B, ITGA6, PIK3R1, HIVEP3, LPAR1, TNRC18, MARCKS, TRAF3, GAS7, IRS1, ZNF462, EPHA4, BASP1, TRIO, PRDM1, FADS1, ITPR1, PDE4D, ZEB2, PTPRJ, RERE, MGLL, LMNB1,
SMAD7, DHRS3, UTRN, TNIK, ID3, CHST11, ABCA1, PHLDA1, PREX1, MAP3K5, TNS1, ACTN1, COL5A1, ETV6, PLK2, FN1, NFIB, ENC1, ASAP1, PITPNC1, SLC38A1, LONP1, CIT, MYB, PMAIP1,
PIGU, MACF1, C1D, VAV3, IQGAP2, KLF4, DUSP4, MTSS1, FOXO3, GATD3, PLXNC1, IGFBP4, CADM1, DOCK10, MICAL2, EGFR, RREB1, ST3GAL1, FSCN1, SETBP1, TENM4, PALLD, SMARCA2, SLC7A11, TOP2A,
TGFBI, UBASH3B, LDLR, MYOF, TOX, BCAT1, PSD3, TNFAIP3, FOXN3, VSIG2, KLF6, ADD3, MAP4K4, MEIS2, DNMT3A, OSBPL3, DAPK1, PCDH7, ARHGEF3, FBXO32, LPP, PRKCB, EFNA2, MAF, NR2F2,
NRIP1, HMGA2, VCL, DUSP10, BCL11B, ROBO1, GDF15, SLCO3A1, SOCS2, CCDC88C, ETS2, TJP2, CXXC5, LRP8, KCNMA1, ALCAM, DUSP12, HIP1, NOTCH1, MAFB, CHD9, LMO7, LIMA1, BCL2L11, JUN,
PLPP3, RASA3, RPS6KA2, CHD7, ABR, PTCH1, ST6GAL1, KALRN, SORBS2, TNRC6B, ITPR3, LPIN1, ATF3, BCL9L, AKAP12, HEG1, SLC8A1, SOCS3, NFIC, CRIM1, SLC6A6, CYP1B1, KDM6B, RGL1, ADGRL2,
JADE2, MBNL2, PLXND1, SLC7A5, MSI2, NR3C1, HDAC4, APBB2, PCDHB16, LTBP1, CEMIP2, NFIX, SOX9, SPRED2, MAST4, TBC1D4, PLAU, PAG1, NEDD9, IKZF2, SYNE2, TSPAN5, EMP1
